primary hyperoxaluria type 2
Mus musculus, Alliance of Genome Resources disease annotations

A primary hyperoxaluria characterized by elevated urinary excretion of oxalate and L-glycerate, recurrent nephrolithiasis and nephrocalcinosis, and end-stage renal disease that has material basis in homozygous or compound heterozygous mutation in the GRHPR gene on chromosome 9p13.2.

Identifier: DOID:0111671
Synonyms: D-glycerate dehydrogenase deficiency; glyceric aciduria; glyoxylate reductase-hydroxypyruvate reductase deficiency; HP2; L-glyceric aciduria; oxalosis 2
Parent terms: is a primary hyperoxaluria
Evidence codes: IEA electronic annotation; TAS traceable author statement

Associated genes (1):
- Grhpr (glyoxylate reductase/hydroxypyruvate reductase): implicated, TAS (Grhpr<Gt(OST383093)Lex>) PMID:22189945; TAS (Grhpr<Gt(OST383093)Lex>) PMID:31821850 | implicated via orthology, IEA based on GRHPR (Hsa)
